# termination of mitochondrial transcription

Organism: Canis lupus familiaris
Source: Gene Ontology annotations
Aspect: biological process
Evidence codes: IBA biological aspect of ancestor; IEA electronic annotation

A transcription termination process that completes the production of a primary mitochondrial transcript.

Genes annotated directly (2):
- MTERF1 (mitochondrial transcription termination factor 1): involved in, IBA; IEA
- MTERF2 (mitochondrial transcription termination factor 2): involved in, IBA; IEA

Identifier: GO:0006393
Synonyms: mitochondrial transcription termination; RNA transcription termination from mitochondrial promoter
Parent terms: is a mitochondrial RNA metabolic process; is a DNA-templated transcription termination; part of mitochondrial transcription
